Organism: Caenorhabditis elegans
Source: WormEnrichr library Coexpression Predicted GO Biological Process 2018
Set type: genes predicted for the term from their co-expression with genes already linked to it

Genes (200):
acn-1, acy-3, aex-3, afd-1, ajm-1, alg-1, alp-1, apa-2, apb-1, apl-1, asd-2, atf-2, atgp-1, B0198.3, bicd-1, blmp-1, bus-8, C14B9.2, cbp-1, cdh-3, cfi-1, che-3, clec-78, col-76, col-99,
cpt-4, crb-1, csnk-1, cst-2, daf-19, daf-6, ddr-1, deb-1, dep-1, dgn-1, dlg-1, dlk-1, dpy-2, dpy-23, dpy-7, dre-1, dyc-1, dys-1, ebax-1, eef-1A.2, eff-1, efn-2, egl-10, egl-13, egl-15,
egl-19, egl-30, egl-44, emb-9, epi-1, eps-8, exc-5, exc-7, F11E6.8, F26A10.2, F35H10.10, F43B10.1, F54D1.6, fmi-1, frm-2, frm-3, ftt-2, fut-8, gap-2, gck-4, gid-2, gldi-7, glf-1, gpb-1, grdn-1,
grh-1, hbl-1, hda-4, hif-1, hlb-1, hlh-30, hmr-1, hsp-3, jac-1, jmjd-3.1, jph-1, K02G10.5, kin-2, kin-20, kin-29, klc-2, lam-2, ldb-1, let-268, let-4, let-526, let-653, let-805, lgl-1, lin-14,
lin-17, lin-59, lit-1, lrch-1, lrk-1, lrp-1, lrp-2, mab-31, madd-2, madf-5, magi-1, mboa-1, mig-10, mig-15, mig-6, mlk-1, mrp-1, myrf-1, myrf-2, nab-1, nep-2, nhl-1, nhr-3, nid-1, nsy-4,
par-1, pat-12, pat-2, pdi-2, peb-1, plx-1, plx-2, pry-1, ptp-3, ptr-1, ptr-4, ptrn-1, rbc-1, rgl-1, rhgf-2, rho-1, rpm-1, rrc-1, sax-3, sca-1, sdn-1, sdpn-1, sec-16A.2, sem-4, set-30,
shn-1, slo-1, sma-1, sma-9, smp-1, snf-1, soc-2, spc-1, sup-12, sup-37, syd-2, syg-1, syg-2, sym-2, T04B8.5, tag-343, tax-6, ten-1, tln-1, toca-1, tol-1, tsp-14, ttx-1, tub-2, uig-1,
unc-112, unc-115, unc-16, unc-33, unc-36, unc-44, unc-45, unc-5, unc-52, unc-53, unc-6, unc-68, unc-70, unc-73, unc-82, unc-83, vab-10, vab-19, vab-3, Y67D8C.9, zag-1, ZC190.4, zfh-2, zfp-1, zoo-1

Gene set: regulation of distal tip cell migration (GO:1903354)
